Disease: type 1 diabetes mellitus 7
Species: Rattus norvegicus
Database: Alliance of Genome Resources disease annotations
Description: A type 1 diabetes mellitus that has material basis in mutation of the locus at chromosome 2q31.
Identifier: DOID:0110746
Synonyms: IDDM7; insulin-dependent diabetes mellitus 7; T1D7
Parent terms: is a type 1 diabetes mellitus
Evidence codes: IEA electronic annotation

Associated genes (1):
- Neurod1 (neuronal differentiation 1): implicated via orthology, IEA based on Neurod1 (Mmu)
